absent hard palate
Mus musculus, Mouse Genome Informatics, Mammalian Phenotype annotations of single-gene genotypes

absence of the anterior part of the palate that is supported by and includes the palatal extensions of the maxillary and palatine bones in the adult

Identifier: MP:0009894
Parent terms: is a abnormal hard palate morphology

Genes whose perturbation gives this phenotype (2):
- Fst (follistatin): Fst<tm1Zuk>/Fst<tm1Zuk> PMID:7885475
- Inhba (inhibin beta-A): Inhba<tm1Zuk>/Inhba<tm1Zuk> PMID:7885473
